Structure: 1st branchial arch (part 1 of 2)
Species: Mus musculus
Database: Alliance of Genome Resources curated wild-type expression
Identifier: EMAPA:16118
Parent terms: part of branchial arch
Child terms with annotated genes: 1st branchial groove (30); 1st branchial membrane (3); 1st branchial pouch (44); 1st branchial arch ectoderm (100); 1st branchial arch endoderm (23); 1st branchial arch mesenchyme (194); 1st branchial arch mandibular component (380); 1st branchial arch maxillary component (526); 1st branchial arch maxillary-mandibular groove (12)
Aspect: anatomical structure

Genes expressed here (725):
- 9030624G23Rik: (TS19, RNA in situ) PMID:20059953; (TS17, RNA in situ) PMID:20059953
- Acvr1 (activin A receptor, type 1): (TS18, RNA in situ) PMID:15037318; (TS13, RNA in situ) PMID:15037318; 5 more
- Adam12: (TS13, RNA in situ) PMID:9622634
- Adamts9: (TS19, RNA in situ) PMID:15939373
- Adh7: (TS13, RNA in situ) PMID:8621625
- Adra2a: (TS17, RNA in situ) PMID:9415717; (TS18, RNA in situ) PMID:9415717
- Aff2: (TS17, RNA in situ) PMID:9467002
- Ahnak: (TS15, RNA in situ) PMID:11284963
- Ahr: (TS17, immunohistochemistry) PMID:8589437; (TS19, RNA in situ) PMID:8589437; 1 more
- Aimp1: (TS14, RNA in situ) PMID:10878614; (TS13, RNA in situ) PMID:10878614; 3 more
- Akap13: (TS15, immunohistochemistry) PMID:20139090
- Aldh1a2: (TS17, RNA in situ) PMID:9106168; (TS19, RNA in situ) PMID:9106168
- Alk: (TS17, immunohistochemistry) PMID:16458083; (TS19, immunohistochemistry) PMID:16458083
- Alkbh1: (TS19, RNA in situ) PMID:21072209
- Alx1: (TS17, RNA in situ) PMID:9676189; (TS17, RNA in situ) PMID:11520673; 2 more
- Alx3: (TS15, RNA in situ) PMID:9676189; (TS15, RNA in situ) PMID:20059953; 4 more
- Alx4: (TS14, RNA in situ) PMID:9426253; (TS15, RNA in situ) PMID:16892173; 2 more
- Alyref: (TS15, RNA in situ) PMID:20059953; (TS17, RNA in situ) PMID:20059953
- Ankrd10: (TS19, RNA in situ) PMID:20059953; (TS15, RNA in situ) PMID:20059953; 1 more
- Apcdd1: (TS19, RNA in situ) PMID:15465500; (TS17, RNA in situ) PMID:15465500
- Aplnr: (TS15, RNA in situ) PMID:10473142; (TS14, RNA in situ) PMID:10473142
- Arhgap31: (TS15, RNA in situ) PMID:21565291
- Arhgef16: (TS16, RNA in situ) PMID:14613977
- Arid5b: (TS16, RNA in situ) PMID:11404092; (TS17, RNA in situ) PMID:11404092
- Arnt: (TS15, RNA in situ) PMID:9545558
- Arnt2: (TS15, RNA in situ) PMID:8657146
- Arx: (TS17, RNA in situ) PMID:17932502
- Ash2l: (TS15, RNA in situ) PMID:20059953
- Atf1: (TS15, RNA in situ) PMID:20059953; (TS17, RNA in situ) PMID:20059953; 1 more
- Atf4: (TS14, RNA in situ) PMID:11025215
- Atf6b: (TS17, RNA in situ) PMID:20059953
- Atf7ip: (TS19, RNA in situ) PMID:20059953; (TS17, RNA in situ) PMID:20059953
- Atoh8: (TS17, RNA in situ) PMID:25578518
- Bach1 (BTB and CNC homology 1, basic leucine zipper transcription factor 1): (TS19, RNA in situ) PMID:20059953; (TS15, RNA in situ) PMID:20059953
- Barx1 (BarH-like homeobox 1): (TS19, RNA in situ) PMID:7669690; (TS17, RNA in situ) PMID:35618654
- Barx2: (TS17, RNA in situ) PMID:20059953
- Bcat2: (TS15, RNA in situ) PMID:19268448
- Bcl11a: (TS17, knock-in reporter) PMID:27453576
- Bcl2: (TS17, immunohistochemistry) PMID:8030757
- Bgn: (TS17, RT-PCR) PMID:37183792
- Bhlhe23: (TS15, RNA in situ) PMID:20059953; (TS17, RNA in situ) PMID:20059953
- Bhlhe41: (TS17, RNA in situ) PMID:12175508; (TS19, RNA in situ) PMID:12175508; 1 more
- Bmp4: (TS17, RNA in situ) PMID:11784076; (TS17, RNA in situ) PMID:19393343; 4 more
- Bmp7: (TS13, RNA in situ) PMID:19393343; (TS14, RNA in situ) PMID:15843411; 1 more
- Bmper: (TS17, RNA in situ) PMID:14516682
- Bmpr1a: (TS14, RNA in situ) PMID:19393343; (TS13, RNA in situ) PMID:19393343
- Bmpr1b: (TS14, RNA in situ) PMID:19393343
- Bnc1: (TS19, RNA in situ) PMID:20059953
- Brca2: (TS19, RNA in situ) PMID:11207365
- Brwd1: (TS17, RNA in situ) PMID:12889071
- Btg1 (BTG anti-proliferation factor 1): (TS19, RNA in situ) PMID:20059953; (TS17, RNA in situ) PMID:20059953
- Cacna1c: (TS19, knock-in reporter) PMID:23549079
- Cad: (TS17, RNA in situ) PMID:22692683
- Camsap1: (TS17, RNA in situ) PMID:36283405
- Capn6: (TS17, knock-in reporter) PMID:23935533
- Carm1: (TS13, RNA in situ) PMID:19598128; (TS19, RNA in situ) PMID:20059953; 4 more
- Casp3: (TS18, immunohistochemistry) PMID:28887018
- Ccdc117: (TS13, RNA in situ) PMID:30742009
- Ccn2: (TS16, RNA in situ) PMID:15376321
- Cct3: (TS17, RNA in situ) PMID:15703188; (TS13, RNA in situ) PMID:15703188; 1 more
- Cd248: (TS19, knock-in reporter) PMID:21402174
- Cdc45: (TS15, RNA in situ) PMID:10051334; (TS16, RT-PCR) PMID:15778864
- Cdc5l: (TS15, RNA in situ) PMID:20059953; (TS17, RNA in situ) PMID:20059953; 1 more
- Cdh1: (TS19, RNA in situ) PMID:12761851
- Cdh6: (TS15, RNA in situ) PMID:9486530
- Cdk13: (TS17, knock-in reporter) PMID:39556044
- Cdk2: (TS15, RNA in situ) PMID:20059953; (TS17, RNA in situ) PMID:20059953
- Cdk4: (TS17, RNA in situ) PMID:20059953; (TS19, RNA in situ) PMID:20059953
- Cdk9: (TS15, RNA in situ) PMID:20059953
- Cep164: (TS15, knock-in reporter) PMID:31990917; (TS17, knock-in reporter) PMID:31990917
- Cfdp1: (TS12, RNA in situ) PMID:10415329
- Chd4: (TS17, RNA in situ) PMID:20059953; (TS19, RNA in situ) PMID:20059953
- Chmp2a: (TS13, RNA in situ) PMID:37573008; (TS17, RT-PCR) PMID:37573008; 2 more
- Chmp2b: (TS17, RT-PCR) PMID:37573008; (TS19, RT-PCR) PMID:37573008; 2 more
- Chmp4b: (TS15, RNA in situ) PMID:37573008; (TS19, western) PMID:37573008; 4 more
- Chmp6 (charged multivesicular body protein 6): (TS15, RNA in situ) PMID:37573008; (TS17, western) PMID:37573008; 4 more
- Chmp7: (TS19, RT-PCR) PMID:37573008; (TS15, RNA in situ) PMID:37573008; 2 more
- Chrd: (TS19, RT-PCR) PMID:11784076; (TS15, RT-PCR) PMID:11784076; 5 more
- Chrdl1: (TS15, RNA in situ) PMID:11118896; (TS16, RNA in situ) PMID:11118896
- Chst11: (TS16, RNA in situ) PMID:12351172
- Chst15: (TS14, RNA in situ) PMID:17051481
- Cited1: (TS17, RNA in situ) PMID:20059953; (TS15, RNA in situ) PMID:9533950; 1 more
- Cited2: (TS17, RNA in situ) PMID:19598128; (TS14, RNA in situ) PMID:19598128; 2 more
- Clip2: (TS17, RNA in situ) PMID:20059953; (TS15, RNA in situ) PMID:20059953
- Cnbp: (TS15, RNA in situ) PMID:20059953; (TS17, RNA in situ) PMID:20059953
- Cnot2: (TS17, RNA in situ) PMID:20059953
- Cnot9: (TS17, RNA in situ) PMID:20059953; (TS15, RNA in situ) PMID:20059953
- Cobll1: (TS14, RNA in situ) PMID:14512015
- Col1a1: (TS15, RNA in situ) PMID:8785585
- Col1a2: (TS15, RNA in situ) PMID:8785585
- Col2a1: (TS18, RNA in situ) PMID:8204907; (TS17, RNA in situ) PMID:9755172; 1 more
- Col6a1: (TS17, RNA in situ) PMID:8853993; (TS19, RNA in situ) PMID:8853993
- Comt: (TS16, RT-PCR) PMID:15778864
- Cops5: (TS17, RNA in situ) PMID:20059953; (TS15, RNA in situ) PMID:20059953
- Crabp1 (cellular retinoic acid binding protein I): (TS17, RNA in situ) PMID:9053326; (TS13, RNA in situ) PMID:8075432; 4 more
- Crabp2: (TS14, RNA in situ) PMID:8075432; (TS13, RNA in situ) PMID:8075432
- Cradd: (TS17, knock-in reporter) PMID:15865046
- Creb3: (TS17, RNA in situ) PMID:20059953
- Crebbp: (TS15, RNA in situ) PMID:19598128; (TS14, RNA in situ) PMID:19598128; 1 more
- Crkl: (TS16, RT-PCR) PMID:15778864
- Ctcf: (TS17, RNA in situ) PMID:21288905
- Ctf1: (TS13, immunohistochemistry) PMID:8625793
- Cxcl12: (TS19, RNA in situ) PMID:32319178
- Cyp26a1: (TS13, RNA in situ) PMID:9250660; (TS14, RNA in situ) PMID:11520679
- Cyp26c1: (TS13, RNA in situ) PMID:12915310; (TS12, RNA in situ) PMID:12915310
- Dach1: (TS13, RNA in situ) PMID:9915577; (TS17, immunohistochemistry) PMID:11025202
- Ddx20 (DEAD box helicase 20): (TS17, RNA in situ) PMID:20059953; (TS15, RNA in situ) PMID:20059953
- Ddx54: (TS15, RNA in situ) PMID:20059953
- Depdc5: (TS17, RNA in situ) PMID:20059953
- Des: (TS19, immunohistochemistry) PMID:26334330; (TS17, immunohistochemistry) PMID:26334330; 1 more
- Dgcr2: (TS15, RNA in situ) PMID:9107688
- Dgcr8: (TS18, RNA in situ) PMID:12705904
- Dhodh: (TS17, RNA in situ) PMID:22692683
- Dkk1 (dickkopf WNT signaling pathway inhibitor 1): (TS17, RNA in situ) PMID:20144607; (TS17, RNA in situ) PMID:21549111; 1 more
- Dlg1: (TS15, knock-in reporter) PMID:11238884
- Dlx1: (TS15, RNA in situ) PMID:9187081; (TS17, RT-PCR) PMID:31340933; 3 more
- Dlx1as: (TS17, RT-PCR) PMID:31340933; (TS17, RNA in situ) PMID:31340933
- Dlx2: (TS16, RNA in situ) PMID:10625532; (TS17, RNA in situ) PMID:10625532; 13 more
- Dlx3 (distal-less homeobox 3): (TS19, RNA in situ) PMID:7893603; (TS19, RNA in situ) PMID:9226452; 12 more
- Dlx4: (TS17, RT-PCR) PMID:31340933; (TS17, RNA in situ) PMID:11180832
- Dlx5: (TS13, RNA in situ) PMID:10433912; (TS16, RNA in situ) PMID:9256352; 18 more
- Dlx6: (TS17, RNA in situ) PMID:15110048; (TS17, RNA in situ) PMID:11180832; 6 more
- Dlx6os1: (TS17, RT-PCR) PMID:31340933
- Dmbx1 (diencephalon/mesencephalon homeobox 1): (TS13, RNA in situ) PMID:12175515
- Dmpk: (TS16, RNA in situ) PMID:12915312; (TS18, RNA in situ) PMID:12915312
- Dmrtc2 (doublesex and mab-3 related transcription factor like family C2): (TS19, RNA in situ) PMID:20059953
- Dnaaf2: (TS13, RNA in situ) PMID:31107948; (TS15, RNA in situ) PMID:31107948
- Dnajb9: (TS16, RT-PCR) PMID:15778864
- Dnd1 (DND microRNA-mediated repression inhibitor 1): (TS15, RNA in situ) PMID:15902260
- Dnm3: (TS17, RT-PCR) PMID:15885504
- Dnm3os: (TS19, RNA in situ) PMID:15885504; (TS15, RNA in situ) PMID:15885504; 2 more
- Dnmt1: (TS15, RNA in situ) PMID:20059953; (TS17, RNA in situ) PMID:20059953
- Dnmt3a: (TS19, RNA in situ) PMID:20059953; (TS17, RNA in situ) PMID:20059953
- Dot1l: (TS15, knock-in reporter) PMID:18787701
- Dpp7 (dipeptidylpeptidase 7): (TS15, RT-PCR) PMID:15703188; (TS17, RT-PCR) PMID:15703188
- Dpp8: (TS18, immunohistochemistry) PMID:28887018
- Dpp9: (TS18, RNA in situ) PMID:28887018; (TS18, immunohistochemistry) PMID:28887018
- Dusp6: (TS14, RNA in situ) PMID:11960712; (TS17, RNA in situ) PMID:11960712; 4 more
- Dync1i2: (TS17, RNA in situ) PMID:10049579
- E2f4: (TS17, RNA in situ) PMID:20059953
- Ebf2: (TS17, RNA in situ) PMID:20059953; (TS15, RNA in situ) PMID:20059953
- Ecd: (TS19, RNA in situ) PMID:20059953; (TS17, RNA in situ) PMID:20059953; 1 more
- Edn1: (TS15, RNA in situ) PMID:8575440; (TS17, RNA in situ) PMID:8575440; 2 more
- Edn3: (TS19, RNA in situ) PMID:25772936
- Ednra: (TS15, RNA in situ) PMID:9449664
- Eed: (TS17, RNA in situ) PMID:20059953
- Efna1: (TS17, RNA in situ) PMID:16466970
- Efna2: (TS15, RNA in situ) PMID:7522971; (TS18, RNA in situ) PMID:7522971
- Efna3: (TS15, RNA in situ) PMID:16466970
- Egf: (TS16, RT-PCR) PMID:8076525; (TS18, RT-PCR) PMID:8076525
- Egfr: (TS16, RT-PCR) PMID:8076525; (TS18, RT-PCR) PMID:8076525
- Ell2 (elongation factor for RNA polymerase II 2): (TS19, RNA in situ) PMID:20059953
- Emb: (TS15, RNA in situ) PMID:14613977
- Emx2: (TS19, RNA in situ) PMID:20059953; (TS17, RNA in situ) PMID:20059953
- En1 (engrailed 1): (TS15, immunohistochemistry) PMID:1680044; (TS17, RNA in situ) PMID:20059953
- En2: (TS15, immunohistochemistry) PMID:1680044
- Enpp2: (TS17, RNA in situ) PMID:20059953; (TS15, RNA in situ) PMID:20059953; 3 more
- Ep300: (TS15, immunohistochemistry) PMID:19598128
- Epha2: (TS15, RNA in situ) PMID:11403717
- Epha3: (TS18, RNA in situ) PMID:7522971
- Epha7: (TS19, RNA in situ) PMID:8541219; (TS17, RNA in situ) PMID:8541219; 1 more
- Ephb1: (TS15, RNA in situ) PMID:11403717
- Ephb2: (TS15, RNA in situ) PMID:11403717
- Ephb3: (TS15, RNA in situ) PMID:7947319
- Eps8: (TS17, RNA in situ) PMID:7566980
- Esrp1: (TS17, RNA in situ) PMID:33234718; (TS13, RNA in situ) PMID:23233200
- Esrp2: (TS17, RNA in situ) PMID:33234718
- Ess2: (TS19, RNA in situ) PMID:9499415; (TS16, RT-PCR) PMID:15778864
- Etl4 (enhancer trap locus 4): (TS13, knock-in reporter) PMID:9706697; (TS15, knock-in reporter) PMID:9706697
- Ets2: (TS19, RNA in situ) PMID:20059953; (TS15, RNA in situ) PMID:20059953; 1 more
- Etv1: (TS15, RNA in situ) PMID:9285689
- Etv4: (TS15, RNA in situ) PMID:11578874; (TS15, RNA in situ) PMID:9285689; 1 more
- Etv5: (TS15, RNA in situ) PMID:20059953; (TS15, RNA in situ) PMID:9285689; 2 more
- Ewsr1: (TS17, RNA in situ) PMID:20059953
- Eya3: (TS17, RNA in situ) PMID:20059953
- Fam181b (family with sequence similarity 181, member B): (TS15, RNA in situ) PMID:26407640
- Fbln1: (TS17, knock-in reporter) PMID:18538758; (TS15, RNA in situ) PMID:18538758
- Fem1c: (TS17, RNA in situ) PMID:20059953; (TS19, RNA in situ) PMID:20059953
- Fgf10: (TS17, RNA in situ) PMID:19414008; (TS17, RNA in situ) PMID:24167707; 1 more
- Fgf8: (TS19, RNA in situ) PMID:8582274; (TS19, RNA in situ) PMID:12941622; 12 more
- Fgf9: (TS17, RT-PCR) PMID:37183792
- Fgfr3 (fibroblast growth factor receptor 3): (TS14, RNA in situ) PMID:14517998; (TS15, RNA in situ) PMID:14517998
- Fkbp3: (TS17, RNA in situ) PMID:15908283; (TS15, RNA in situ) PMID:15908283
- Fli1: (TS17, RNA in situ) PMID:20059953; (TS15, RNA in situ) PMID:20059953
- Flrt2: (TS17, RNA in situ) PMID:18448090
- Flt4: (TS19, immunohistochemistry) PMID:29877568; (TS17, immunohistochemistry) PMID:29877568; 2 more
- Fosl2: (TS19, RNA in situ) PMID:20059953
- Foxa2: (TS16, RT-PCR) PMID:15778864
- Foxc1: (TS19, RNA in situ) PMID:20059953; (TS14, RNA in situ) PMID:8375339; 1 more
- Foxc2 (forkhead box C2): (TS15, RNA in situ) PMID:33667029; (TS17, RNA in situ) PMID:9409679; 3 more
- Foxd1: (TS19, RNA in situ) PMID:20059953
- Foxd2: (TS14, RNA in situ) PMID:8375339; (TS15, RNA in situ) PMID:9510020
- Foxi2: (TS17, RNA in situ) PMID:15376323
- Foxi3: (TS15, RNA in situ) PMID:15376323; (TS17, RNA in situ) PMID:15376323
- Foxp1: (TS17, RNA in situ) PMID:26969076; (TS17, RNA in situ) PMID:20059953
- Foxp2: (TS19, RNA in situ) PMID:26969076; (TS17, RNA in situ) PMID:26969076
- Foxp4: (TS19, RNA in situ) PMID:20059953; (TS17, RNA in situ) PMID:20059953
- Frs2 (fibroblast growth factor receptor substrate 2): (TS19, RNA in situ) PMID:15094036
- Frzb: (TS17, RNA in situ) PMID:37183792; (TS17, RT-PCR) PMID:37183792
- Fscn1: (TS15, RNA in situ) PMID:15465486; (TS17, RNA in situ) PMID:15465486
- Fus (fused in sarcoma): (TS17, RNA in situ) PMID:20059953
- Fzd1: (TS19, RNA in situ) PMID:18364260
- Fzd10: (TS19, RNA in situ) PMID:18364260
- Fzd3: (TS15, RNA in situ) PMID:10559494; (TS17, RNA in situ) PMID:10559494
- Fzd4: (TS19, RNA in situ) PMID:18364260
- Fzd7: (TS19, RNA in situ) PMID:18364260
- Fzd8: (TS19, RNA in situ) PMID:18364260
- Gabpa: (TS17, RNA in situ) PMID:15656975; (TS15, RNA in situ) PMID:15656975
- Gabpb1: (TS17, RNA in situ) PMID:15656975; (TS17, RNA in situ) PMID:20059953; 1 more
- Gadd45b: (TS17, RNA in situ) PMID:21843656
- Gap43: (TS18, RNA in situ) PMID:12106019
- Gas1: (TS15, RNA in situ) PMID:11356029; (TS17, RNA in situ) PMID:11356029
- Gata3: (TS16, RNA in situ) PMID:10631184
- Gata5: (TS16, RT-PCR) PMID:15778864
- Gbx2: (TS17, RNA in situ) PMID:31340933; (TS17, RNA in situ) PMID:20059953; 1 more
- Gdnf: (TS15, RNA in situ) PMID:8808409; (TS17, RNA in situ) PMID:8808409
- Gja1: (TS15, RNA in situ) PMID:9285645
- Gjb3: (TS12, RNA in situ) PMID:27747433
- Gjc1: (TS16, RT-PCR) PMID:15778864
- Gli1: (TS15, RNA in situ) PMID:12223417; (TS15, RNA in situ) PMID:20059953; 2 more
- Gli3: (TS19, RNA in situ) PMID:20059953
- Gmeb2: (TS17, RNA in situ) PMID:20059953
- Gna12: (TS16, RT-PCR) PMID:15778864
- Gna13: (TS15, RNA in situ) PMID:18924241
- Gpc1: (TS12, RNA in situ) PMID:17107664; (TS17, RNA in situ) PMID:17107664; 1 more
- Gpc2: (TS17, RNA in situ) PMID:17107664; (TS15, RNA in situ) PMID:17107664
- Gpc3: (TS17, RNA in situ) PMID:17107664; (TS15, RNA in situ) PMID:17107664
- Gpc4: (TS15, RNA in situ) PMID:17107664; (TS15, RNA in situ) PMID:15830372; 2 more
- Gpc6: (TS15, RNA in situ) PMID:17107664; (TS17, RNA in situ) PMID:17107664
- Gpr161: (TS15, RNA in situ) PMID:23332756
- Gpx4: (TS13, RNA in situ) PMID:16458079
- Gsc: (TS19, immunohistochemistry) PMID:24290375; (TS17, RNA in situ) PMID:33505317; 10 more
- Gtf2ird1: (TS15, RNA in situ) PMID:10861001; (TS17, RNA in situ) PMID:10861001; 1 more
- Hand1: (TS16, RNA in situ) PMID:14516662; (TS16, RNA in situ) PMID:9671575; 7 more
- Hand2: (TS15, RNA in situ) PMID:10529425; (TS15, RNA in situ) PMID:20059953; 12 more
- Hbegf: (TS15, RNA in situ) PMID:15533812
- Hes1: (TS17, RNA in situ) PMID:20059953
- Hes6: (TS17, RNA in situ) PMID:20059953; (TS15, RNA in situ) PMID:10906477
- Hey2: (TS14, RNA in situ) PMID:10588864; (TS14, RNA in situ) PMID:10415358; 3 more
- Hgf: (TS16, RNA in situ) PMID:8631159; (TS17, RNA in situ) PMID:10079225
- Hgs: (TS15, RNA in situ) PMID:37573008; (TS17, RT-PCR) PMID:37573008; 4 more
- Hic1 (hypermethylated in cancer 1): (TS19, knock-in reporter) PMID:21309068
- Hif1a: (TS15, RNA in situ) PMID:9545558; (TS15, RNA in situ) PMID:20059953; 1 more
- Hipk2: (TS15, RNA in situ) PMID:16537918
- Hira: (TS15, RNA in situ) PMID:9063745; (TS16, RT-PCR) PMID:15778864
- Hivep2: (TS19, RNA in situ) PMID:20059953; (TS17, RNA in situ) PMID:20059953; 1 more
- Hlx: (TS17, RNA in situ) PMID:8901056; (TS18, RNA in situ) PMID:8901056
- Hmg20b: (TS19, RNA in situ) PMID:11207365
- Hmga1: (TS17, RNA in situ) PMID:8957086
- Hmga2: (TS19, RNA in situ) PMID:20059953; (TS15, RNA in situ) PMID:20059953; 1 more
- Hmgb2: (TS17, RNA in situ) PMID:20059953
- Hmgn2: (TS19, RNA in situ) PMID:20059953; (TS17, RNA in situ) PMID:20059953
- Hmgn5: (TS17, RNA in situ) PMID:20059953
- Hmx1: (TS19, immunohistochemistry) PMID:22736458
- Hnrnpab: (TS17, RNA in situ) PMID:20059953
- Hnrnpd: (TS17, RT-PCR) PMID:15703188; (TS15, RT-PCR) PMID:15703188
- Hnrnpu: (TS14, RNA in situ) PMID:14613977; (TS15, RNA in situ) PMID:14613977
- Hoxa3: (TS17, RNA in situ) PMID:9053326
- Hsp90aa1: (TS17, RT-PCR) PMID:15703188; (TS15, RT-PCR) PMID:15703188
- Hsp90ab1: (TS17, RNA in situ) PMID:20059953; (TS15, RNA in situ) PMID:20059953; 1 more
- Hsph1: (TS15, immunohistochemistry) PMID:10378145
- Id1 (inhibitor of DNA binding 1, HLH protein): (TS14, RNA in situ) PMID:8405673; (TS19, RNA in situ) PMID:8922523
- Id2: (TS19, RNA in situ) PMID:8922523
- Id3: (TS17, RNA in situ) PMID:20059953; (TS15, RNA in situ) PMID:20059953; 1 more
- Igdcc3: (TS17, RNA in situ) PMID:9507132; (TS17, knock-in reporter) PMID:11486040
- Igfbp5: (TS15, RNA in situ) PMID:10926090
- Impa1 (inositol (myo)-1(or 4)-monophosphatase 1): (TS15, RNA in situ) PMID:23205734; (TS17, RNA in situ) PMID:23205734
- Impa2: (TS17, RNA in situ) PMID:23205734; (TS15, RNA in situ) PMID:23205734
- Ing2 (inhibitor of growth family, member 2): (TS17, RNA in situ) PMID:20059953
- Inka1: (TS17, knock-in reporter) PMID:20175189; (TS14, knock-in reporter) PMID:20175189; 4 more
- Insm1: (TS16, RT-PCR) PMID:15778864
- Irf6: (TS17, RNA in situ) PMID:20059953; (TS17, RNA in situ) PMID:33234718
- Irx1: (TS15, RNA in situ) PMID:11714685; (TS15, RNA in situ) PMID:20059953; 1 more
- Irx2: (TS15, RNA in situ) PMID:20059953
- Irx3: (TS17, RNA in situ) PMID:20059953; (TS19, RNA in situ) PMID:20059953
- Irx5: (TS19, RNA in situ) PMID:20059953; (TS17, RNA in situ) PMID:20059953
- Isl1: (TS15, immunohistochemistry) PMID:31112709; (TS16, immunohistochemistry) PMID:25825735
- Ist1: (TS17, western) PMID:37573008; (TS13, RNA in situ) PMID:37573008; 4 more
- Itga4: (TS13, immunohistochemistry) PMID:9758701
- Itga6 (integrin alpha 6): (TS17, immunohistochemistry) PMID:7583004
- Jag1: (TS17, RNA in situ) PMID:9108364; (TS17, RNA in situ) PMID:12244550; 2 more
- Jarid2: (TS17, RNA in situ) PMID:20059953; (TS15, RNA in situ) PMID:20059953
- Jun: (TS15, RNA in situ) PMID:20059953; (TS17, RNA in situ) PMID:20059953
- Kcnh2: (TS15, RNA in situ) PMID:18948620
- Kdm5a: (TS15, RNA in situ) PMID:20059953; (TS17, RNA in situ) PMID:20059953
- Kdr: (TS15, immunohistochemistry) PMID:26382615; (TS14, immunohistochemistry) PMID:26382615
- Khdrbs1 (KH domain containing, RNA binding, signal transduction associated 1): (TS17, RNA in situ) PMID:20059953; (TS19, RNA in situ) PMID:20059953
- Kin: (TS15, RNA in situ) PMID:20059953; (TS17, RNA in situ) PMID:20059953
- Kit: (TS17, RNA in situ) PMID:8806824; (TS13, RNA in situ) PMID:1699718
- Kitl: (TS17, RNA in situ) PMID:7536655
- Klf12 (Kruppel-like transcription factor 12): (TS17, RNA in situ) PMID:20059953; (TS19, RNA in situ) PMID:20059953
- Klf4: (TS17, RNA in situ) PMID:12845703; (TS17, RNA in situ) PMID:11741941; 1 more
- Kmt2c: (TS15, RNA in situ) PMID:16459028; (TS14, RNA in situ) PMID:16459028
- Kmt5b: (TS17, knock-in reporter) PMID:36897941; (TS14, knock-in reporter) PMID:36897941; 1 more
- Kremen1: (TS15, RNA in situ) PMID:11267660; (TS17, RNA in situ) PMID:11267660
- Krt15: (TS15, immunohistochemistry) PMID:10571739
- Lbx1: (TS18, immunohistochemistry) PMID:28887018; (TS17, RNA in situ) PMID:10079225
- Lcor: (TS17, RNA in situ) PMID:20059953
- Ldb1: (TS15, RNA in situ) PMID:9847236; (TS17, RNA in situ) PMID:20059953; 1 more
- Ldb2: (TS19, RNA in situ) PMID:20059953; (TS15, RNA in situ) PMID:20059953
- Lef1: (TS19, RNA in situ) PMID:20059953; (TS17, RNA in situ) PMID:8223271; 3 more
- Lgr4: (TS17, RNA in situ) PMID:32457899
- Lgr5: (TS17, RNA in situ) PMID:32457899
- Lgr6 (leucine-rich repeat-containing G protein-coupled receptor 6): (TS17, RNA in situ) PMID:32457899
- Lhx2: (TS17, RNA in situ) PMID:20059953; (TS15, RNA in situ) PMID:20059953
- Lhx6: (TS19, RNA in situ) PMID:9570771; (TS15, RNA in situ) PMID:10393337; 4 more
- Lhx8: (TS19, RNA in situ) PMID:20059953; (TS19, RNA in situ) PMID:9570771; 3 more
- Limk1: (TS15, RNA in situ) PMID:8541208
- Lmo2: (TS16, RNA in situ) PMID:10631184
- Lmo4: (TS15, RNA in situ) PMID:20059953; (TS17, RNA in situ) PMID:16597514; 2 more
- Lpar1: (TS17, RNA in situ) PMID:18924241
- Lpar2 (lysophosphatidic acid receptor 2): (TS17, RNA in situ) PMID:18924241; (TS15, RNA in situ) PMID:18924241
- Lpar4: (TS17, RNA in situ) PMID:18924241; (TS15, RNA in situ) PMID:18924241
- Lrrk1: (TS16, RNA in situ) PMID:23675505
- Lrrk2: (TS13, RNA in situ) PMID:20403420; (TS17, RNA in situ) PMID:20403420
- Lsm4: (TS17, RNA in situ) PMID:20059953; (TS15, RNA in situ) PMID:20059953
- Lum: (TS17, RT-PCR) PMID:37183792
- Lypd1: (TS17, RNA in situ) PMID:16236524
- Lztr1 (leucine-zipper-like transcriptional regulator, 1): (TS15, RNA in situ) PMID:14613977
- Mab21l1: (TS17, RNA in situ) PMID:10556287; (TS17, RNA in situ) PMID:10349626
- Mab21l2: (TS17, RNA in situ) PMID:10556287
- Maf: (TS17, RNA in situ) PMID:12381733
- Maff: (TS17, RNA in situ) PMID:20059953
- Magel2: (TS13, RNA in situ) PMID:10915770
- Maml1: (TS19, RNA in situ) PMID:15019995; (TS15, RNA in situ) PMID:15019995; 1 more
- Maml3: (TS15, RNA in situ) PMID:17362910
- Matr3: (TS17, RT-PCR) PMID:15703188; (TS15, RT-PCR) PMID:15703188
- Mbnl1: (TS17, RNA in situ) PMID:12915312; (TS19, RNA in situ) PMID:12915312
- Mdk: (TS17, RT-PCR) PMID:15703188; (TS15, RT-PCR) PMID:15703188
- Mdm2: (TS14, RNA in situ) PMID:11335127
- Mecom: (TS17, RNA in situ) PMID:9256345
- Med1 (mediator complex subunit 1): (TS15, RNA in situ) PMID:9325263
- Med15: (TS15, RNA in situ) PMID:11414760; (TS17, RNA in situ) PMID:11414760
- Med24 (mediator complex subunit 24): (TS17, RNA in situ) PMID:20059953; (TS15, RNA in situ) PMID:20059953
- Med4: (TS17, RNA in situ) PMID:20059953
- Mef2b: (TS19, RNA in situ) PMID:8668199
- Mef2c: (TS16, RT-PCR) PMID:15778864
- Meis1: (TS15, RNA in situ) PMID:25640223; (TS19, RNA in situ) PMID:25640223; 2 more
- Meis2: (TS13, RNA in situ) PMID:9337137; (TS17, RNA in situ) PMID:25640223; 5 more
- Men1: (TS19, RNA in situ) PMID:20059953; (TS17, RNA in situ) PMID:20059953
- Meox2: (TS15, RNA in situ) PMID:9118475; (TS17, RNA in situ) PMID:20059953; 1 more
- Met: (TS16, RNA in situ) PMID:8631159
- Mga: (TS13, knock-in reporter) PMID:29066359
- Mid1: (TS17, RNA in situ) PMID:20059953; (TS15, RNA in situ) PMID:20059953; 1 more
- Mif: (TS19, RNA in situ) PMID:10473131
- Mir103-1: (TS15, RNA in situ) PMID:20558326; (TS17, RNA in situ) PMID:20558326
- Mir103-2: (TS17, RNA in situ) PMID:20558326; (TS15, RNA in situ) PMID:20558326
- Mir107: (TS17, RNA in situ) PMID:20558326; (TS15, RNA in situ) PMID:20558326
- Mir130a (microRNA 130a): (TS17, RNA in situ) PMID:20558326; (TS15, RNA in situ) PMID:20558326
- Mir130b: (TS15, RNA in situ) PMID:20558326; (TS17, RNA in situ) PMID:20558326
- Mir34a: (TS15, RNA in situ) PMID:20558326
- Mllt1 (myeloid/lymphoid or mixed-lineage leukemia; translocated to, 1): (TS15, RNA in situ) PMID:20059953; (TS19, RNA in situ) PMID:20059953; 1 more
- Mllt10: (TS17, RNA in situ) PMID:20059953; (TS15, RNA in situ) PMID:20059953; 1 more
- Mllt3: (TS17, RNA in situ) PMID:20059953; (TS19, RNA in situ) PMID:20059953
- Mmp14: (TS17, RT-PCR) PMID:10433819
- Mmp2: (TS17, RNA in situ) PMID:1373140; (TS19, RNA in situ) PMID:1373140; 1 more
- Mmp9 (matrix metallopeptidase 9): (TS19, RNA in situ) PMID:7493406
- Mras: (TS19, RNA in situ) PMID:18977283
- Mrpl40: (TS16, RT-PCR) PMID:15778864; (TS17, RNA in situ) PMID:9790763; 1 more
- Msc: (TS17, RNA in situ) PMID:9767165; (TS15, RNA in situ) PMID:9767165
- Msx1: (TS19, RNA in situ) PMID:1353971; (TS19, RNA in situ) PMID:20059953; 21 more
- Msx2: (TS16, RNA in situ) PMID:11861914; (TS19, RNA in situ) PMID:20225205; 7 more
- Mtcl1: (TS15, RNA in situ) PMID:14613977
- Mtf2: (TS14, RNA in situ) PMID:17266133
- Mthfd1l: (TS15, RNA in situ) PMID:19948730; (TS19, RNA in situ) PMID:19948730
- Mthfd2: (TS15, RNA in situ) PMID:19948730
- Mtmr2: (TS15, RNA in situ) PMID:11867209
- Mtrr: (TS15, knock-in reporter) PMID:17369066
- Mustn1: (TS19, RNA in situ) PMID:19410023; (TS17, RNA in situ) PMID:19410023
- Myc: (TS19, RNA in situ) PMID:20059953; (TS17, RNA in situ) PMID:20059953; 1 more
- Mycn: (TS17, RNA in situ) PMID:20059953; (TS15, immunohistochemistry); 6 more
- Myf5: (TS18, RT-PCR) PMID:11201041; (TS15, RNA in situ) PMID:20059953; 3 more
- Myh9: (TS17, RT-PCR) PMID:33754063
- Mylpf: (TS19, RNA in situ) PMID:8076526
- Myo10: (TS13, knock-in reporter) PMID:30679680; (TS15, knock-in reporter) PMID:30679680
- Myod1: (TS17, RNA in situ) PMID:11969267; (TS17, RNA in situ) PMID:14732408; 12 more
- Myog (myogenin): (TS17, immunohistochemistry) PMID:10439029; (TS19, RNA in situ) PMID:8076526; 6 more
- Naip1: (TS19, RNA in situ) PMID:11930148
- Ncor2: (TS19, RNA in situ) PMID:20059953; (TS19, RNA in situ) PMID:10097068; 2 more
- Ndn: (TS17, RNA in situ) PMID:20059953; (TS15, RNA in situ) PMID:20059953; 1 more
- Nedd8: (TS19, RNA in situ) PMID:20059953; (TS17, RNA in situ) PMID:20059953; 1 more
